Organism: Homo sapiens
Source: miEAA, miRBase Seed family mature

microRNAs (1):
- hsa-miR-217-3p

microRNA set: AUCAGUU
